# negative regulation of steroid metabolic process

Organism: Homo sapiens
Source: miEAA, miRPathDB GO Biological process mature

microRNAs (7):
- hsa-miR-22-3p
- hsa-miR-29c-3p
- hsa-miR-9-3p
- hsa-miR-138-5p
- hsa-miR-34a-5p
- hsa-miR-199a-5p
- hsa-miR-9-5p
